Transcription factor: PRDM9 (PR/SET domain 9)
Species: Homo sapiens
Database: ChEA3 tissue library, upper GI
Content: genes co-expressed with the factor in samples of this tissue

Co-expressed genes (300):
SIGLEC7, PLD4, LAIR1, TFEC, RNASE1, POU2F2, GPR183, FOLR2, MS4A7, TNF, RP11-548K12.2, RP11-101O6.2, FPR1, CCR1, VSIG4, DPEP2, CTC-563A5.4, CD300LB, WDFY4, DOK2, ADGRG5, SCB-64M4.1, MS4A4A, RNASE6, RGS1,
C1QB, C1QC, CXCR4, AIF1, TYROBP, RP11-157G21.2, MRPS36P1, C1QA, CCR5, IL10RA, CSF1R, LYVE1, FCER1G, CD33, RP11-368M16.6, HSPA8P14, HHEX, CTD-2290C23.2, SRGN, CST3, RPL13P2, LTC4S, CD86, IL4I1, NAT1,
RP3-522P13.1, CCDC152, CYTH4, RNF144B, MNDA, GPR171, HLA-DMA, WAS, C3AR1, BMS1P13, FMNL1, MAF, SPNS3, GMFG, CYRIA, TNFRSF1B, RCSD1, ADAP2, F13A1, KLHDC7B, BMF, OR6C71P, CLIC2, GPR34, CD74,
CRB3P1, TRIM42, HLA-DPB2, RP11-32B5.2, RP11-545J16.1, DEFB122, MS4A6A, AOAH, AF165138.7, SCN4B, RP11-297L17.6, TMEM253, VMO1, AMPD3, P2RY14, NPM1P41, C2CD4D, OR5P3, WFDC3, EPB41L3, PCDHGB2, HPGDS, AC008759.1, RPL7P12, RP11-204K16.1,
NCF4, ABCD2, FYB1, EVI2B, PNLDC1, GCC1, GSAP, CLCN5, PRSS16, MUC7, RP11-299J3.6, PEX13, GK, CD36, TLR1, HLA-DRA, EAF2, RGS2, RP11-2I17.1, AC109829.1, ARHGAP25, KIF17, PDE6B, MED26, OVGP1,
PLEK, BLZF2P, SAT1, CCDC112, DCANP1, CXCL16, MS4A6E, PKD1L2, EBI3, FAM181A, KCNK13, RPL12P31, RP3-341D10.1, NUCKS1P1, HCST, RP11-147K6.1, AF228730.13, RP11-846F4.6, TCP1P1, FTL, LRRC25, MTCO1P28, ITM2B, ZNF683, SLC46A3,
CTNND2, AC009091.1, CTD-2396E7.7, RHOXF2, RPL30P7, RPL21P67, RP11-24H1.1, SRMS, OTUD6B, TPT1P10, LGMN, TRPC5, OR8B6P, NCF1B, HLA-DRB1, RP11-83J16.1, RPS7P12, NUP214, MROH2B, IL15RA, TNFRSF11A, HLA-DRB4, CILP2, CIMAP1B, NPL,
STX11, ATF5, LMO2, HCK, TBXAS1, SOX5P1, CTB-60B18.23, RHPN1, GPBAR1, GIMAP1, ASCL2, DPH6, LRRC70, TIPE2, HLA-DMB, SSX3, NUTM1, AC108039.1, ARRB2, TTC34, MAFB, GPR82, SPG21, TCL1A, ATP8B4,
ECT2L, RPS11P6, RP11-501M7.1, SLC40A1, ITGB2, FCGRT, RP11-9J18.1, HLA-DPA1, MCUR1, CFAP418, LPAR6, TTLL13, AC068657.2, DENND1A, RP11-668G10.2, LY96, OR7A5, CEBPB, ISCA1P1, UVRAG, ANXA2R, DRAM2, HAAO, RP11-776K3.1, FTH1,
RP11-120B7.1, CCDC170, RPL21P6, HESX1, THEMIS2, FTLP2, HOXC5, ODAD1, CREM, EEF1A1P25, RPL21P103, DESI1, SCAMP4, AC107982.4, RPS27P18, FIG4, RP11-429P3.2, BMS1P11, RPS26P21, AL049794.1, RABGGTA, RP11-259F16.3, AC108868.3, UNC93B1, SESN1,
LRRC53, ST3GAL1, AFF3, KPTN, SLA, RUBCNL, RCHY1, HLA-DRB3, KLF2, C5AR1, C1DP2, WHAMM, SEPTIN14P12, CT45A11P, CES1, LCT, TLR7, RETN, CTD-2192J16.22, RPS12P2, MEF2C, CTB-47B8.5, LAGE3P1, CEBPA, RP11-440K22.1,
AC245015.1, ADRA2A, BAG3, NLRP5, OR6C4, ADAM3A, CTD-2315A10.2, RP11-229M1.2, RP11-93H12.3, ZNF880, PTMAP4, RP11-144L1.8, CHRNB3, EVI2A, ZSWIM2, TNFRSF11B, PREX1, CDH23, STAB1, ZNF124, DSTNP2, TEKT1, RP11-678D18.1, CMTM3, GET1
